# tryptophan 5-monooxygenase activity

Organism: Homo sapiens
Source: Gene Ontology annotations
Aspect: molecular function
Evidence codes: IBA biological aspect of ancestor; IDA direct assay; IEA electronic annotation; ISS sequence or structural similarity

Catalysis of the reaction: L-tryptophan + tetrahydrobiopterin + O2 = 5-hydroxy-L-tryptophan + 4-alpha-hydroxytetrahydrobiopterin + H2O.

Genes annotated directly (2):
- TPH2 (tryptophan hydroxylase 2): enables, IDA PMID:37608910; IEA; IBA
- TPH1 (tryptophan hydroxylase 1): enables, IEA; ISS; IBA

Identifier: GO:0004510
Synonyms: L-tryptophan hydroxylase activity
Parent terms: is a oxidoreductase activity, acting on paired donors, with incorporation or reduction of molecular oxygen, reduced pteridine as one donor, and incorporation of one atom of oxygen
